Organism: Homo sapiens
Source: Human Phenotype Ontology gene annotations

Genes with this phenotype in their diseases (2):
- CFC1 (cryptic, EGF-CFC family member 1): heterotaxy, visceral, 2, autosomal (OMIM:605376)
- CIROZ (ciliated left-right organizer protein containing ZP-N domains): visceral heterotaxy 14 (OMIM:621080, 1/1)

Phenotype: Left atrial isomerism
In left atrial isomerism there is a bilateral small finger-shaped morphologically left atrial appendage joining the atrial chamber along a narrow front without an internal terminal crest.
Identifier: HP:0011537
Parent terms: is a Abnormal atrial arrangement; is a Left Isomerism
